Organism: Rattus norvegicus
Source: miEAA, GO Annotations indirect mature

microRNAs (2):
rno-let-7a-5p, rno-miR-18a-5p

microRNA set: cellular response to interferon-alpha (GO:0035457)
